Organism: Homo sapiens
Source: Probes & Drugs

Targets (4):
- ALDH1A1 (aldehyde dehydrogenase 1 family member A1): biochemical pActivity 4.4
- MAPT (microtubule associated protein tau): biochemical pActivity 4.95
- RORC (RAR related orphan receptor C): biochemical pActivity 4.47
- TAAR1 (trace amine associated receptor 1): cellular pActivity 5.46

Compound: PD226378
